Organism: Canis lupus familiaris
Source: Gene Ontology annotations
Aspect: biological process
Evidence codes: IEA electronic annotation

Genes annotated directly (3):
- BLCAP (BLCAP apoptosis inducing factor): involved in, IEA
- DEDD2 (death effector domain containing 2): involved in, IEA
- CDK5RAP3 (CDK5 regulatory subunit associated protein 3): involved in, IEA

Further genes annotated to more specific terms (12):
ENDOG, DNASE1L3, NME1, DFFB, DICER1, TOP2A, ERN2, DNASE2B, DFFA, DNASE2, EXOG, VPS54

GO term: apoptotic nuclear changes
Alterations undergone by nuclei at the molecular and morphological level as part of the execution phase of apoptosis.
Identifier: GO:0030262
Parent terms: is a cellular component disassembly involved in execution phase of apoptosis
Child terms with annotated genes: apoptotic DNA fragmentation (10); apoptotic chromosome condensation (2)
